GO term: medium-chain fatty-acyl-CoA catabolic process
Species: Sus scrofa
Database: Gene Ontology annotations
Description: The chemical reactions and pathways resulting in the breakdown of medium-chain fatty-acyl-CoAs, any derivative of coenzyme A in which the sulfhydryl group is in a thioester linkage with a medium-chain fatty-acyl group. A medium-chain fatty acid has an aliphatic tail containing 6 to 12 carbons.
Identifier: GO:0036114
Synonyms: medium-chain fatty-acyl-CoA breakdown; medium-chain fatty-acyl-CoA catabolism; medium-chain fatty-acyl-CoA degradation
Parent terms: is a medium-chain fatty-acyl-CoA metabolic process; is a fatty-acyl-CoA catabolic process
Aspect: biological process
Evidence codes: IEA electronic annotation

Genes annotated directly (3):
- NUDT19 (nudix hydrolase 19): involved in, IEA
- NUDT7 (nudix hydrolase 7): involved in, IEA
- NUDT8 (nudix hydrolase 8): involved in, IEA
